Organism: Homo sapiens
Source: Harmonizome dataset HMDB Metabolites of Enzymes
Set type: metabolite
Association: protein-metabolite associations by manual literature curation
Measurement: association by literature curation

Genes (34):
- MGLL (monoglyceride lipase)
- MTTP (microsomal triglyceride transfer protein)
- LIPF (lipase F, gastric type)
- LPL (lipoprotein lipase)
- CPT1B (carnitine palmitoyltransferase 1B)
- LIPG (lipase G, endothelial type)
- CEL (carboxyl ester lipase)
- CD36 (CD36 molecule (CD36 blood group))
- APOE (apolipoprotein E)
- PNLIPRP1 (pancreatic lipase related protein 1)
- CETP (cholesteryl ester transfer protein)
- APOB (apolipoprotein B)
- MOGAT2 (monoacylglycerol O-acyltransferase 2)
- APOA1 (apolipoprotein A1)
- LIPE (lipase E, hormone sensitive type)
- MOGAT1 (monoacylglycerol O-acyltransferase 1)
- DGAT2 (diacylglycerol O-acyltransferase 2)
- APOA4 (apolipoprotein A4)
- LIPA (lipase A, lysosomal acid type)
- CPT2 (carnitine palmitoyltransferase 2)
- CES1 (carboxylesterase 1)
- PNPLA3 (patatin like domain 3, 1-acylglycerol-3-phosphate O-acyltransferase)
- LIPC (lipase C, hepatic type)
- DGAT1 (diacylglycerol O-acyltransferase 1)
- PLB1 (phospholipase B1)
- SLC27A1 (solute carrier family 27 member 1)
- APOC3 (apolipoprotein C3)
- PNPLA4 (patatin like domain 4, phospholipase and triacylglycerol lipase)
- PNLIP (pancreatic lipase)
- CPT1A (carnitine palmitoyltransferase 1A)
- P4HB (prolyl 4-hydroxylase subunit beta)
- MOGAT3 (monoacylglycerol O-acyltransferase 3)
- APOA5 (apolipoprotein A5)
- PNLIPRP2 (pancreatic lipase related protein 2 (gene/pseudogene))

Set: TG(24:1(15Z)/22:0/20:5(5Z,8Z,11Z,14Z,17Z))
Link: http://www.hmdb.ca/metabolites/HMDB52009
